Set: Cataract skeletal anomalies
Species: Homo sapiens
Database: Enrichr library Rare Diseases GeneRIF Gene Lists
Set type: genes associated with a disease
Resource: https://www.ncbi.nlm.nih.gov/gene/about-generif

Genes (11):
- BRD4 (bromodomain containing 4)
- CRYAB (crystallin alpha B)
- ERCC6 (ERCC excision repair 6, chromatin remodeling factor)
- GSK3B (glycogen synthase kinase 3 beta)
- INPP5K (inositol polyphosphate-5-phosphatase K)
- LMNA (lamin A/C)
- LONP1 (lon peptidase 1, mitochondrial)
- MAB21L2 (mab-21 like 2)
- MAF (MAF bZIP transcription factor)
- PEX11B (peroxisomal biogenesis factor 11 beta)
- SIL1 (SIL1 nucleotide exchange factor)
